Gene list: rottlerin CTD 00003057
Species: Homo sapiens
Database: Enrichr library DSigDB
Set type: genes related to a drug: targets, kinase assay hits, perturbation signatures and literature links
Resource: http://tanlab.ucdenver.edu/DSigDB/DSigDBv1.0/

Genes (74):
- ABL1 (ABL proto-oncogene 1, non-receptor tyrosine kinase)
- AKT1 (AKT serine/threonine kinase 1)
- ALDH1A1 (aldehyde dehydrogenase 1 family member A1)
- ATG7 (autophagy related 7)
- ATM (ATM serine/threonine kinase)
- BAK1 (BCL2 antagonist/killer 1)
- BAX (BCL2 associated X, apoptosis regulator)
- BCL2 (BCL2 apoptosis regulator)
- BCL2L1 (BCL2 like 1)
- BECN1 (beclin 1)
- BIRC3 (baculoviral IAP repeat containing 3)
- CASP3 (caspase 3)
- CASP6 (caspase 6)
- CASP9 (caspase 9)
- CBX1 (chromobox 1)
- CCND1 (cyclin D1)
- CCND3 (cyclin D3)
- CD38 (CD38 molecule)
- CDK4 (cyclin dependent kinase 4)
- CDK6 (cyclin dependent kinase 6)
- CDKN1A (cyclin dependent kinase inhibitor 1A)
- CEBPA (CCAAT enhancer binding protein alpha)
- COL1A1 (collagen type I alpha 1 chain)
- CXCL8 (C-X-C motif chemokine ligand 8)
- CYP19A1 (cytochrome P450 family 19 subfamily A member 1)
- DDIT3 (DNA damage inducible transcript 3)
- EGFR (epidermal growth factor receptor)
- EHMT2 (euchromatic histone lysine methyltransferase 2)
- EIF4E (eukaryotic translation initiation factor 4E)
- EIF4EBP1 (eukaryotic translation initiation factor 4E binding protein 1)
- FOS (Fos proto-oncogene, AP-1 transcription factor subunit)
- GCLC (glutamate-cysteine ligase catalytic subunit)
- GDF15 (growth differentiation factor 15)
- HMOX1 (heme oxygenase 1)
- HNRNPK (heterogeneous nuclear ribonucleoprotein K)
- HSPA5 (heat shock protein family A (Hsp70) member 5)
- IFNA2 (interferon alpha 2)
- IL2 (interleukin 2)
- JUN (Jun proto-oncogene, AP-1 transcription factor subunit)
- KAT2A (lysine acetyltransferase 2A)
- MAP2K1 (mitogen-activated protein kinase kinase 1)
- MAPK1 (mitogen-activated protein kinase 1)
- MAPK14 (mitogen-activated protein kinase 14)
- MAPK3 (mitogen-activated protein kinase 3)
- MAPK8 (mitogen-activated protein kinase 8)
- MAPK9 (mitogen-activated protein kinase 9)
- MAPT (microtubule associated protein tau)
- MIF (macrophage migration inhibitory factor)
- MMP2 (matrix metallopeptidase 2)
- MTOR (mechanistic target of rapamycin kinase)
- NFE2L2 (NFE2 like bZIP transcription factor 2)
- NTS (neurotensin)
- PARP1 (poly(ADP-ribose) polymerase 1)
- PLD1 (phospholipase D1)
- PLSCR1 (phospholipid scramblase 1)
- POLI (DNA polymerase iota)
- PPARG (peroxisome proliferator activated receptor gamma)
- PRKCD (protein kinase C delta)
- PRKCQ (protein kinase C theta)
- PTGS2 (prostaglandin-endoperoxide synthase 2)
- RAF1 (Raf-1 proto-oncogene, serine/threonine kinase)
- RB1 (RB transcriptional corepressor 1)
- RGS4 (regulator of G protein signaling 4)
- RHOA (ras homolog family member A)
- SOD2 (superoxide dismutase 2)
- STS (steroid sulfatase)
- TDP1 (tyrosyl-DNA phosphodiesterase 1)
- TFF1 (trefoil factor 1)
- TGFA (transforming growth factor alpha)
- TNFRSF10B (TNF receptor superfamily member 10b)
- USP1 (ubiquitin specific peptidase 1)
- VDR (vitamin D receptor)
- VEGFA (vascular endothelial growth factor A)
- XIAP (X-linked inhibitor of apoptosis)
